Organism: Mus musculus
Source: miEAA, miRWalk GO mature

microRNAs (16):
mmu-miR-15a-5p mmu-miR-93-5p mmu-miR-149-5p mmu-miR-18a-5p mmu-miR-122-5p mmu-miR-20a-5p mmu-miR-455-3p mmu-miR-26a-5p mmu-miR-29b-3p mmu-miR-340-5p mmu-miR-106b-5p mmu-miR-425-5p mmu-miR-9-5p mmu-miR-17-5p mmu-miR-324-3p mmu-miR-181a-5p

microRNA set: GO0034713 type i transforming growth factor beta receptor binding
